high-affinity nickel cation transmembrane transporter activity
Escherichia coli K-12, Gene Ontology annotations

Catalysis of the high-affinity transfer of nickel (Ni) cations from one side of a membrane to the other. In high-affinity transport the transporter is able to bind the solute even if it is only present at very low concentrations.

Identifier: GO:0044750
Parent terms: is a nickel cation transmembrane transporter activity
Aspect: molecular function
Evidence codes: NAS non-traceable author statement

Complexes and other annotated entities (1):
- Nickel ABC transporter complex: enables, NAS PMID:22885853
